Organism: Homo sapiens
Source: ChEA3 tissue library, adipose
Content: genes co-expressed with the factor in samples of this tissue

Co-expressed genes (300):
HES1 ANKRD37 ID3 ACTG1P15 DUSP2 CLCF1 DACT1 LIMS4 SERPINE2 GDF6 CDH2 MEX3B KRT7 ID2 C5orf46 RP11-255I10.1 PODNL1 BAMBI PI16 BGN RP11-333A23.2 IER3 KRT87P RUSC2 KRT34
BHLHE40 SNX25 RP13-824C8.2 TPM1 PVR COL12A1 KRT8P18 ACTBP9 RP11-407P2.1 EXTL1 GLI2 MEGF6 GAPDHP38 COL5A1 ITGA11 GATA6 AC004231.7 HAPLN1 COL16A1 IER2 HMGN2P17 KCNH1 AC009362.2 CNN2P4 CCN1
MARCHF4 FZD7 RPS27P14 RPSAP43 QSOX1 RP11-306I1.1 MICAL2 BRSK1 KCTD15 H1-9P JMJD6 POSTN TRH LMO7 CNN1 RAB33A WNK4 PDE1C TAFA5 THBS1 NGF SERPINB7 SRF EEF1B2P4 CHMP1B
P4HA3 SCARF2 SULF1 CCN2 PRRX2 SLC7A5 SAMD11 ZNF281 KIRREL3 COMP KRT18P39 RPS20P5 NR4A2 RP11-621K7.1 THBS2 NPY4R RP11-324J13.1 GRAMD2B PPME1 SGK1 PDLIM7 GALNT10 PLPP4 GADD45B RPS4XP11
ZSWIM4 IGFBP3 KRT33B RP4-725G10.3 MBOAT2 CLIC3 RPS26P4 CSRP1 EPHB3 ABC7-42404400C24.1 SLC9A7P1 PTPRN FER1L4 UNC5B WNT4 MN1 TNFRSF12A NTNG2 SORCS2 CHAC1 KCNE4 AC016739.2 KRT18 EXT1 ITPRIP
CMKLR2 RP11-550F7.1 PTPRH SMYD3 LOXL2 LDHAP3 SPOCK1 CTPS1 EVA1A RP11-439L8.2 GAPDHP71 SPHK1 EFEMP2 RP11-10G12.1 KRT18P16 LRP12 PDLIM2 RPS3AP25 RPL31P28 SLC6A9 PTK7 NREP CERCAM ADM2 RARA
PPIAP13 MORF4 PLK3 KRT18P9 SPCS2P4 INHBA MTHFD1L DOK4 RP11-1166P10.1 IER5L RPS27AP3 SLC35A2 RPSAP53 GARS1 GSDME CEMIP TPM2 OXTR KCTD17 SLC9A1 PRPS1 PPP1R15A RPL12P42 SERTAD1 FZD8
MSC PYCR1 SSTR1 NR4A1 VASN RPL7P6 SACK1G ULBP2 PRSS23 MT1B ABTB2 CCL26 LDHAP7 KLF16 MAFG RP11-941H19.1 CHSY1 MLLT1 CHST14 NPY4R2 KRT18P14 SLC2A1 SSC5D CLSTN1 CREB3L1
TGIF1 P3H4 EIF4A3 KCNK1 DNAJB5 RP11-196G11.1 RPS4XP8 POFUT2 TRPV4 CBS MANF HERPUD1 PIP5K1A UNC13A HOMER1 RPL10P5 SLC16A3 CNNM4 CNN2 MRTFA PTP4A1 CBX4 MTHFD2 ADAM12 PAK4
MARS1 RPL3P9 TICAM1 PPIAP3 ALPK2 C9orf50 GLIS2 RP11-159J3.1 ANTXR1 OPCML AMIGO2 RPL23AP43 REXO2 ISLR TGFB1I1 PRAF2 RPS2P7 CH507-42P11.8 GZF1 PPFIA4 RPL31P12 P4HA2 NRG1 GRIN2D GADD45A
PLOD3 AJUBA COL1A2 MRC2 SERPINH1 B4GALT4 LRRC71 PORCN ABHD17C MEIS3 COL1A1 PDLIM4 SLC3A2 P3H3 SLC7A1 CTB-63M22.1 RP11-522B15.1 CFAP96 TAGLN POTEF CKAP4 CHPF B4GALT3 ASNS CXCL2
ELK1 DSP SESN2 CTD-3214H19.4 EGR3 SLC16A13 BAX YAP1P1 C11orf24 RPS7P14 KIF3C TRAF4 RPL3P7 HNRNPUP1 LRRC73 PTGER1 PLOD1 RP11-259P15.3 BDKRB1 DNAJC1 ZMAT4 CCDC74A AFAP1 ACTN1 CDC42EP1

Transcription factor: SNAI1 (snail family transcriptional repressor 1)
